Organism: Drosophila melanogaster
Source: TFLink, small- and large-scale evidence

Targets (33):
- Asator (asator)
- CG2865 (uncharacterized protein)
- CG31886 (uncharacterized protein)
- CG32017 (uncharacterized protein)
- CG32369 (uncharacterized protein)
- CG34353 (uncharacterized protein)
- CG5455 (uncharacterized protein)
- CG7231 (uncharacterized protein)
- chrb (charybde)
- cnc (cap-n-collar)
- cu (curled)
- dally (division abnormally delayed)
- Dgk (Diacyl glycerol kinase)
- disco-r (disco-related)
- Fer2LCH (Ferritin 2 light chain homologue)
- Gprk2 (G protein-coupled receptor kinase 2)
- Gyc76C (Guanylyl cyclase at 76C)
- Kif3C (Kinesin family member 3C)
- Lk6 (Lk6 kinase)
- mei-W68 (meiotic W68)
- mGluR (metabotropic Glutamate Receptor)
- Mmp2 (Matrix metalloproteinase 2)
- par-1 (par-1)
- PNPase (Polynucleotide phosphorylase)
- RhoGAP18B (Rho GTPase activating protein at 18B)
- RhoGAP18B-RD
- Shrm (Shroom)
- sm (smooth)
- Snoo (Sno oncogene)
- Snoo-RD
- Sox102F (Sox102F)
- SREBP (Sterol regulatory element binding protein)
- zfh2 (Zn finger homeodomain 2)

Transcription factor: Dmel\CG3163 (uncharacterized protein)
